microRNA set: Isoc1
Species: Mus musculus
Database: miEAA, miRTarBase mature

microRNAs (3):
mmu-miR-1906, mmu-miR-155-5p, mmu-miR-666-3p
